Organism: Homo sapiens
Source: DSigDB
Evidence: approved drug, PubChem bioassay activity

Targets (15):
- CYP3A4 (cytochrome P450 family 3 subfamily A member 4): Potency 12.5893 uM
- DRD1 (dopamine receptor D1)
- NPY2R (neuropeptide Y receptor Y2)
- CYP1A2 (cytochrome P450 family 1 subfamily A member 2)
- NPY1R (neuropeptide Y receptor Y1)
- CYP2C9 (cytochrome P450 family 2 subfamily C member 9): IC50 10.0 uM
- PDE3A (phosphodiesterase 3A)
- CYP2C19 (cytochrome P450 family 2 subfamily C member 19)
- TSHR (thyroid stimulating hormone receptor): Potency 25.1189 uM
- NR5A1 (nuclear receptor subfamily 5 group A member 1)
- CYP2D6 (cytochrome P450 family 2 subfamily D member 6 (gene/pseudogene))
- TDP1 (tyrosyl-DNA phosphodiesterase 1): Potency 16.3601 uM
- NFE2L2 (NFE2 like bZIP transcription factor 2): Ratio Potency (uM) 18.8322 uM
- NR5A2 (nuclear receptor subfamily 5 group A member 2)
- ALDH1A1 (aldehyde dehydrogenase 1 family member A1): Potency 25.1189 uM

Compound: cilostazol
